Complete atrioventricular canal defect
Homo sapiens, Human Phenotype Ontology gene annotations

A congenital heart defect characterized by a specific combination of heart defects with a common atrioventricular valve, primum atrial septal defect and inlet ventricular septal defect.

Identifier: HP:0001674
Synonyms: Common atrioventricular canal; Complete atrioventricular canal; Complete atrioventricular septal defect; Complete common AV canal
Parent terms: is a Atrioventricular canal defect

Genes with this phenotype in their diseases (21):
- ACVR2B (activin A receptor type 2B): heterotaxy, visceral, 4, autosomal (OMIM:613751, 1/3)
- CDC45 (cell division cycle 45): Meier-Gorlin syndrome 7 (OMIM:617063, 1/15)
- CIROP (ciliated left-right organizer metallopeptidase): visceral heterotaxy 12 (OMIM:619702, 7/21)
- DAND5 (DAN domain BMP antagonist family member 5): visceral heterotaxy 13 (OMIM:621079, 2/2)
- FAAP100 (FA core complex associated protein 100): Fanconi anemia complementation group X (OMIM:621258, 1/4)
- GATA6 (GATA binding protein 6): conotruncal heart malformations (OMIM:217095)
- GDF1 (growth differentiation factor 1): right atrial isomerism (OMIM:208530); congenital heart defects, multiple types, 6 (OMIM:613854)
- HYLS1 (HYLS1 centriolar and ciliogenesis associated): hydrolethalus syndrome 1 (OMIM:236680)
- INTU (inturned planar cell polarity protein): short-rib thoracic dysplasia 20 with polydactyly (OMIM:617925, 1/2)
- IRX5 (iroquois homeobox 5): craniofacial dysplasia - osteopenia syndrome (OMIM:611174, 1/5)
- JKAMP (JNK1/MAPK8 associated membrane protein): neurodevelopmental disorder with seizures and impaired intellectual and language development (OMIM:621533, 1/1)
- NKX2-5 (NK2 homeobox 5): conotruncal heart malformations (OMIM:217095)
- NKX2-6 (NK2 homeobox 6): conotruncal heart malformations (OMIM:217095)
- PRKACA (protein kinase cAMP-activated catalytic subunit alpha): cardioacrofacial dysplasia 1 (OMIM:619142)
- PTPN11 (protein tyrosine phosphatase non-receptor type 11): LEOPARD syndrome 1 (OMIM:151100, 1/9)
- PUF60 (poly(U) binding splicing factor 60): 8q24.3 microdeletion syndrome (ORPHA:508488, occasional)
- TBX1 (T-box transcription factor 1): conotruncal heart malformations (OMIM:217095)
- TBX5 (T-box transcription factor 5): Holt-Oram syndrome (OMIM:142900, 9/103)
- TRIO (trio Rho guanine nucleotide exchange factor): Micrognathia-recurrent infections-behavioral abnormalities-mild intellectual disability syndrome (ORPHA:476126, occasional)
- WDPCP (WD repeat containing planar cell polarity effector): heart defect - tongue hamartoma - polysyndactyly syndrome (OMIM:217085)
- ZIC3 (Zic family zinc finger 3): heterotaxy, visceral, 1, X-linked (OMIM:306955, 1/11)
